# RFXAP (regulatory factor X associated protein)

Organism: Homo sapiens
Source: TransmiR v3, ChIP-seq

Level 1: binding at a predicted promoter (40):
- hsa-mir-10393
- hsa-mir-106b
- hsa-mir-12136
- hsa-mir-1255b-2
- hsa-mir-129-2
- hsa-mir-1302-10
- hsa-mir-1302-3
- hsa-mir-1538
- hsa-mir-185
- hsa-mir-2467
- hsa-mir-25
- hsa-mir-3198-2
- hsa-mir-340
- hsa-mir-3913-1
- hsa-mir-3913-2
- hsa-mir-4440
- hsa-mir-4441
- hsa-mir-4442
- hsa-mir-4503
- hsa-mir-4660
- hsa-mir-4667
- hsa-mir-4779
- hsa-mir-4793
- hsa-mir-486-1
- hsa-mir-5004
- hsa-mir-5188
- hsa-mir-564
- hsa-mir-626
- hsa-mir-639
- hsa-mir-640
- hsa-mir-6529
- hsa-mir-670
- hsa-mir-6719
- hsa-mir-6751
- hsa-mir-6752
- hsa-mir-6753
- hsa-mir-6835
- hsa-mir-6859-2
- hsa-mir-7-3
- hsa-mir-93

Level 2: binding at a promoter supported by high-throughput data (82):
- hsa-mir-4707
- hsa-mir-3680-1
- hsa-mir-3153
- hsa-mir-6812
- hsa-mir-4506
- hsa-mir-4800
- hsa-mir-4453
- hsa-mir-3181
- hsa-mir-148b
- hsa-mir-320a
- hsa-mir-4438
- hsa-mir-1236
- hsa-mir-762
- hsa-mir-6840
- hsa-mir-562
- hsa-mir-643
- hsa-mir-4729
- hsa-mir-6516
- hsa-mir-454
- hsa-mir-30b
- hsa-mir-5000
- hsa-mir-877
- hsa-mir-4782
- hsa-mir-4720
- hsa-mir-5094
- hsa-mir-4680
- hsa-mir-4511
- hsa-mir-4444-1
- hsa-mir-1180
- hsa-mir-103a-1
- hsa-mir-591
- hsa-mir-548at
- hsa-mir-5001
- hsa-mir-5010
- hsa-mir-1825
- hsa-mir-301a
- hsa-mir-4512
- hsa-mir-3121
- hsa-mir-6783
- hsa-mir-6839
- hsa-mir-6859-3
- hsa-mir-922
- hsa-mir-4644
- hsa-mir-3140
- hsa-mir-5009
- hsa-mir-6070
- hsa-mir-4727
- hsa-mir-7706
- hsa-mir-6759
- hsa-mir-499a
- hsa-mir-6878
- hsa-mir-6891
- hsa-mir-30d
- hsa-mir-4263
- hsa-mir-1307
- hsa-mir-4459
- hsa-mir-3189
- hsa-mir-1914
- hsa-mir-558
- hsa-mir-1273c
- hsa-mir-3651
- hsa-mir-4771-2
- hsa-mir-4639
- hsa-mir-4485
- hsa-mir-6501
- hsa-mir-2909
- hsa-mir-1253
- hsa-mir-4774
- hsa-mir-4525
- hsa-mir-2110
- hsa-mir-101-2
- hsa-mir-586
- hsa-mir-3165
- hsa-mir-4448
- hsa-mir-647
- hsa-mir-3662
- hsa-mir-581
- hsa-mir-6512
- hsa-mir-3115
- hsa-mir-3652
- hsa-mir-1278
- hsa-mir-3150a
